Organism: Arabidopsis thaliana
Source: Plant Cistrome DAP-seq (O'Malley et al. 2016)
Assay: DAP-seq on native, methylated leaf genomic DNA
Peaks: 1179
Target rule: peak summit from 1,000 bp upstream to 200 bp downstream of the gene start

Genes with a peak near their start (381):
HA11, AT4G22635, AT4G27700, AGL66, AT5G14550, AT2G39500, HAT2, AT1G67820, ALMT1, AT3G54802, TED4, AT1G01305, AT1G04790, AT3G29050, AT4G10140, AT3G04980, AT1G56350, TEL1, AGF2, AT5G40540, AT1G56150, AT4G28160, SS3, AT5G37870, BRCC36A,
CNGC15, AT4G13730, SYP72, ABCF2, AT2G33847, AT3G09580, AT5G03310, AT2G47200, AT2G16790, AT5G66820, AT4G18840, PIRL6, UGT74F2, GIP1, AT3G47630, AT3G12835, HPL1, HSFA1E, AT2G08986, ATOEP16-4, MCC1, MES19, AT2G43470, VIN3, HB40,
AT5G46720, AT4G15740, AT3G12840, AT5G59000, AT1G06270, ATM, AT2G35460, TIM23-3, CYP71B29, AT4G28150, AT2G19210, GER2, AT5G39560, GR, AT3G42570, AT2G31010, AT5G04840, AT3G49210, AT1G47530, ARF8, MAP65-8, AT3G25660, CAMBP25, AT1G26180, AT4G39795,
AT1G06650, TCP9, APK2A, MAN1, AT5G51410, ZPR1, AT3G18360, AT2G16800, RLM1, AT4G10490, MAC3A, AT4G33945, AT1G67105, AT5G44600, SCAB1, AT2G01422, AT3G17720, AT3G18362, AT2G25130, AT4G18250, AT5G17980, AT3G13223, TEM1, TPR14, AT1G23500,
AT3G61610, AT4G17080, LFY, AT2G44370, AT2G28660, AT5G22670, TPD1, AT1G71200, AT3G60690, NRAMP6, AT1G76580, NAC090, AT2G41550, AT3G28230, AT2G38390, GG1, MOT1, AT1G01450, RH39, AT1G04780, STL2P, AT1G24530, AT3G11415, BT4, J2,
AT4G27510, EXPA12, MYB80, AT4G15061, LSH8, AT3G59630, IRX12, MIR156d, AT2G21220, IAA2, AT3G15604, AT2G01370, AT5G05050, AT5G01720, AT3G11740, HAB1, AT2G43300, AT5G53260, ILR1, AT2G37650, AT2G43860, SHA, AT3G56408, DABB1, AT4G38860,
SEC61 BETA, FSD1, ROXY1, AT5G61890, WRKY42, MAPKKK5, AT4G18450, AT1G68390, AT5G23700, AT1G49230, AT2G01023, AT2G17785, AT5G67050, AT1G68140, AT5G08565, AT1G34770, AT5G51890, AT5G21960, AT3G02960, AT4G22650, AT2G16594, AT4G22505, MKK10, AT2G28680, SIEL,
CPL1, AT5G12010, AT1G76210, RRS1, AT2G32710, AT1G69572, AT3G50895, AT5G23989, AT1G33490, IPT7, AT4G24204, AT3G52440, AT3G22968, RR2, CYP709B3, AT5G37485, AT4G31740, AT4G22160, PAB6, GDH1, AT4G36090, HA4, AT5G10020, AT5G09940, AT1G61090,
AT3G56880, RBP47C, AT2G20920, AT5G24593, AT4G19430, RAC3, AT1G69760, AT1G21420, ZIP2, AT3G28223, GOS12, SLAH2, AT1G64065, APG1, AT1G27350, AT5G57170, AT1G67920, ERF4, AT1G64628, MIM, AT1G08315, AT1G77640, LPP4, MIR397b, AT2G47210,
AT4G13720, PLP3b, AT4G22630, NCED3, AT1G49520, MIR398b, AT3G41761, AT3G09960, AT5G62280, AT5G27170, SAUR36, AT3G02910, AT2G33350, AT4G09160, NAC061, AT5G67488, AT3G01085, CKX3, AT3G62890, ROPGEF14, AT2G39490, AT5G25550, ERF2, ERD1, AT3G22970,
FBH3, TPS11, AT1G75730, COPT2, XTH14, AT2G25730, STN7, AT3G15040, SPPL4, BRG2, AGL8, AT2G30310, AT2G35450, MIR398c, AT5G17190, AT5G60080, AT4G02820, TIP, LARP6c, AT1G62780, AT1G10980, AT3G55700, AT3G63290, MIR408, AUF1,
AT4G27980, GRP16, AT1G67910, FAR5, MAF4, ATHB13, FOLT1, AT3G06520, DAD1, AT4G09130, AT1G52630, AT4G38225, ATFP8, AT4G22485, AT3G13224, AT3G28500, AT5G59330, GRF11, MIR169c, AT5G25770, AT1G16040, AT5G37490, AT2G17442, RAPTOR1, SLK2,
BHLH101, AT1G24620, AT5G22320, AT5G63180, UBC18, AT5G39570, RAB18, AT3G60420, BAG2, AT1G78040, AT1G76600, AT5G49470, PR5K, AT3G60238, AT1G14260, AT1G56345, AT3G58130, SPL11, NF-YA2, RLF, AT3G13590, MIR857, WRKY31, AT5G38290, AT2G43880,
AT1G21530, AT1G19210, AT1G29740, AT5G39230, AT7SL-1, AT4G10130, AT1G03830, AT3G11830, AT1G80450, YUC11, AT2G34990, NUDT22, AT1G47980, NUP1, AT3G21650, SLY1, AT3G03290, SCE1, AT1G12938, HB-8, AT2G30230, AT3G20220, AT4G16560, ZW2, NF-YC11,
AT1G27550, AT2G11010, AT3G12470, AT5G01732, AT1G75740, WNK10, EMB2423, AT4G38280, AT5G45180, AT4G34950, AT1G16510, WRKY22, ASPG1, AT1G68180, AT5G10980, AGL21, AT1G78400, AT5G61470, AT5G41280, AT1G02320, AT3G62840, AT5G27730, AFB3, AT4G30820, AT5G04160,
AT1G02813, AT1G80500, PGSIP7, AT2G16595, AT3G57850, AT3G09585

Regulon: SPL13 binding targets
Family: SBP
GEO sample: GSM1925630
